Organism: Mus musculus
Source: Gene Ontology annotations
Aspect: biological process
Evidence codes: IEA electronic annotation; ISO sequence orthology

Genes annotated directly (1):
- Trp53 (transformation related protein 53): involved in, IEA; ISO

GO term: negative regulation of G1 to G0 transition
Any process that stops, prevents or reduces the frequency, rate or extent of G1 to G0 transition.
Identifier: GO:1903451
Synonyms: down regulation of establishment of cell quiescence; down regulation of G1 to G0 transition; down regulation of G1/G0 transition; down-regulation of establishment of cell quiescence; down-regulation of G1 to G0 transition; down-regulation of G1/G0 transition
Parent terms: is a negative regulation of cell cycle process; is a regulation of G1 to G0 transition
Regulates: negatively regulates G1 to G0 transition
